Goblet cells, NA
Homo sapiens, singleCellBase

Subtypes: Immature goblet
Papers: Intra-and Inter-cellular Rewiring of Human Colon during Uicerative Colitis | Colonic epithelial cell diversity in health and inflammatory bowel disease
Tissue: NA

Markers, PMID 31348891 (37):
AC011523.2, AGR2, ANXA13, BEST2, CCDC196, CLCA1, FCGBP, FLYWCH1-AS1, GALNT8, HEPACAM2, ITLN1, KLK, KLK1, KLK15, KLK3, KRT18, KRT8, LGALS4, LINC00261, LRRC26, MB, MUC2, RAP1GAP, REP15, RETNLB,
RP11-234B24.2, S100A6, SERPI1, SF3B3, SPINK1, SPINK4, ST6GALC1, TFF3, TMEM61, TPSG1, WFDC2, ZG16

Markers, PMID 30814735 (2):
IL1R2 ITLN1

Markers, PMID 31348891 (38):
- MUC13 (mucin 13, cell surface associated)
- FAM3D (FAM3 metabolism regulating signaling molecule D)
- IL3RA (interleukin 3 receptor subunit alpha)
- IFI27 (interferon alpha inducible protein 27)
- PHGR1 (proline, histidine and glycine rich 1)
- CLDN4 (claudin 4)
- TSPAN1 (tetraspanin 1)
- KRT18 (keratin 18)
- ERLN (endoregulin)
- SYT7 (synaptotagmin 7)
- TFF3 (trefoil factor 3)
- GPR153 (G protein-coupled receptor 153)
- FER1L6 (fer-1 like family member 6)
- GSN (gelsolin)
- LINC01022 (long independently transcribed non-coding RNA 1022)
- TFF1 (trefoil factor 1)
- LYPD8 (LY6/PLAUR domain containing 8)
- MUC2 (mucin 2, oligomeric mucus/gel-forming)
- ZG16 (zymogen granule protein 16)
- REP15 (RAB15 effector protein)
- AC009133.21
- ENTPD8 (ectonucleoside triphosphate diphosphohydrolase 8)
- CEACAM5 (CEA cell adhesion molecule 5)
- KRT8 (keratin 8)
- STXBP5-AS1 (STXBP5 antisense RNA 1)
- FXYD3 (FXYD domain containing ion transport regulator 3)
- TFF2 (trefoil factor 2)
- AC093642.3
- MUC1 (mucin 1, cell surface associated)
- KREMEN2 (kringle containing transmembrane protein 2)
- FFAR4 (free fatty acid receptor 4)
- S100P (S100 calcium binding protein P)
- LGALS4 (galectin 4)
- RP11-363E7.4
- TBX10 (T-box transcription factor 10)
- FCGBP (Fc gamma binding protein)
- CLDN7 (claudin 7)
- FAM177B (family with sequence similarity 177 member B)
